Organism: Homo sapiens
Source: ChEA3 tissue library, breast
Content: genes co-expressed with the factor in samples of this tissue

Co-expressed genes (300):
LCLAT1, POLR1HASP, ERVW-1, ANKRD36BP2, B4GALNT2, TIGD1, REL, CDKL5, ATXN3, AKR1B15, CYB5R4, STK33, SFT2D2, INTU, PCDHA4, CECR7, ADAM32, SHPRH, CCDC125, ZNF471, CFAP69, APOL4, AL023806.1, ZNF519, WDPCP,
ZNF493, ZSCAN30, RP11-484L7.2, ASB3, SLFN12L, MYLK3, CAPS2, FGF13, ZNF670-ZNF695, CCDC144A, ADCY2, UNC80, ATP9B, TOGARAM2, PARP15, KLRD1, TTC34, TMEM212, ZNF562, FSIP2, ALG11, ODF2L, FCRL5, FAM241A, TPM3P9,
MTRFR, FRK, CCDC169, ORC4, AC073333.1, LINC00680, PGBD2, RP11-453N18.1, HTN1, ZNF37A, NOPCHAP1, FAM228B, DYNAP, ANKRD20A19P, XRCC2, SHISA9, CCDC30, TPH2, DNAH11, RPAP2, PPIP5K2, ZC3H11D, EPPIN, CACNB4, ACOT11,
CSPG4P12, IGFL4, ATP10B, CYB5R5, SULT1B1, CRYBB2P1, GADL1, TCAF2, TEX35, AC009060.1, GNRHR2, ASTN2, KPNA5, CLN5, ZNF480, RP11-153M7.3, FBXO15, C4orf36, RP11-536C10.3, TBC1D32, RTKN2, MIPOL1, AF111168.1, EPB41L4A, ARHGAP15,
RP11-455G16.1, ACSM2A, AC109486.1, TCTN1, MAB21L3, FGGY, CCDC122, TPRXL, EYS, AL136097.1, BLOC1S6, GALR1, STK3, HTN3, AC004813.1, C4BPB, ABCC9, KIAA1328, SHC4, ZNF445, OPHN1, ZNF280D, HLA-DQA1, CCDC90B, RP11-504P24.3,
GLIPR1L2, TMEM182, AC008072.1, AC079753.4, HHLA1, DDHD1, USP33, CYP46A1, EFCAB3, AP002962.1, KCNV1, EFCAB6, TMC2, MOSPD2, CMSS1, AC000367.1, PUS7L, TEX9, AC017081.1, AC017081.3, RP11-749H20.3, PGM5P2, INO80C, ANKRD20A3P, RP11-47I22.4,
GSG1, LRRK1, CYP3A5, KATNAL2, ARL17A, EFCAB12, HHLA2, ZNF429, C12orf76, FBXL2, ZNF621, NEDD4, TMEM45A, SCRN3, CFAP92, OLA1P3, GYG2P1, LRTM3, PATE4, PPP5D1P, HELB, TFPI, MCF2L2, AC009299.4, WTIP,
AC007326.1, DELEC1, L2HGDH, COL28A1, NPAP1, LDHAL6CP, ZNF440, SLC38A6, XKR9, HERC2P5, ARHGEF9, CTD-2311M21.2, HERC2P8, ZNF506, UTS2B, RP5-1000K24.2, SPTLC3, RP11-74M13.4, DNAH6, GSTO2, PLEKHA5, CCDC171, PXYLP1, ARL10, ZNF780A,
CCT6B, POFUT3, ZKSCAN3, ZNF793, MBD5, FAM169BP, GRAMD4P3, UGT8, MTO1, SLC35D4, AC008810.1, AL135745.1, SPINK9, RP11-726G1.1, ZNF585A, SLC6A20, UGGT2, PCSK5, CTCFL, CDC27P3, HERC2P4, ICE2, CDKL3, RDH16, SPP2,
ZNF37BP, IQCF3, DMAC2L, SERTAD4BP, FYB2, FAM47E, DNAL1, ZNF891, MORC4, OR7E94P, LINC02898, CASP10, ALPK1, SCD5, RP11-526A4.1, DNAAF4, SZT2, ZNF773, MYOM3, C1QTNF9, PEAK1, TPTEP1, FAM106A, PACRGL, RP11-169L17.3,
THAP6, ALG9, ZNF829, RP1-274L7.4, SRD5A1, DZIP3, OR7A5, DPY19L2P2, ZNF667, LECT2, AGO2, RASEF, RP11-104H15.12, CCDC144BP, UBN2, SCART1, ROCK1P1, FPGT-TNNI3K, ADAMTSL3, KIR3DX1, CDC27P1, EPS15P1, FOXD4L5, AC024560.3, LRIG2,
DNAJC10, MMS22L, REXO1L1P, AL354822.1, MRPL42, CFLAR, CSTPP1, ZNF383, HSD17B2, ABHD12B, CT476828.20, FTO, NAPG, AL023875.1, EFHC1, ASPA, KLHL33, ITGB3BP, ARHGAP28, EYA3, RP11-111M22.2, RP11-460E7.8, LIMD1, AC068279.3, ACSM2B

Transcription factor: ZNF571 (zinc finger protein 571)
